# Y-27632 dihydrochloride

Organism: Homo sapiens
Source: DSigDB
Evidence: PubChem bioassay activity

Targets (1):
- CYP3A4 (cytochrome P450 family 3 subfamily A member 4): Potency 15.8489 uM
